# glucagon processing

Organism: Homo sapiens
Source: Gene Ontology annotations
Aspect: biological process
Evidence codes: TAS traceable author statement

The formation of mature glucagon by proteolysis of the precursor proglucagon.

Genes annotated directly (1):
- DPP4 (dipeptidyl peptidase 4): involved in, TAS

Identifier: GO:0120116
Parent terms: is a peptide hormone processing
